Organism: Homo sapiens
Source: ChEA3 tissue library, heart
Content: genes co-expressed with the factor in samples of this tissue

Co-expressed genes (300):
KNOP1 DFFA MRGBP NOB1 CARHSP1 EBPL SURF6 ACBD6 ZNF526 PTPN9 EIF4E2 SLC37A4 TUBA1C ZNF613 BCR MEAK7 NUTF2 RPL7L1 GTF3C2 CENPV STX6 ST13 NUP37 NIFK RNF2
ZYG11A RRP7A ZNRF1 VSIG10 DDX19B CCNF SLC25A15 WDR70 POLR3D NUS1 YY1 ODF2 ZCCHC7 NANP GNPNAT1 CSNK2A1 GRTP1 ACBD3 AP1B1 ZNF232 RAMAC TMEM167A OIP5 CRISPLD1 USP10
NVL ZNF71 API5 KDM2B ARHGEF19 PAQR7 UNC119B CCT4 HAUS2 PDP2 CYB5B MORC2 MON1B TTF2 CERS2 BICD1 SLC38A9 PRMT5 HAUS4 NOP14 RNF26 RPP38 MMP24 PRKX BMS1
SMIM15 FAM149B1 DGUOK DONSON DTNB EIF6 TJP3 RPS10 WDR77 SH3BP1 EHMT2 PA2G4 CEBPZ SCG3 YAP1 SAPCD2 PRRT3 ZNF525 USP6NL NARS2 HSPA14 ZBTB35 TMEM18 TMEM260 RECQL4
HNRNPF GPN1 PHKG2 RSRC1 RBM47 CKS1B SUMO2 UBE2L3 HDAC3 U47924.6 ZNF321P EXOSC3 RP11-423H2.1 MED6 SPTY2D1 RFX5 RCC2 ZNF689 POLR1E SORD TTC5 TIMM9 CNOT10 DCTN5 EIF2B2
ING5 NOL10 METTL6 DNAH14 GEMIN6 SPRING1 ZDHHC20 MESD MYO19 FAM53C GSTZ1 COX7A2L BRD3OS TEN1-CDK3 TTC4 FAM86DP PAK1 MYCL TMEM254 LRP8 PYM1 MED8 KAZN ZFTA RBM15B
NME2 FAM86JP MDM2 MYCBP FADD NME1 NBPF3 NBDY TMEM98 FKBP4 BICDL2 GID8 DHX57 NUDT11 WDR89 CDC40 ERI1 ZNF649 ELOVL6 KIF2C CSNK1A1 CAPN5 DPY30 ATXN7L3B DDX19A
EDRF1 FAM86B1 UCK2 CDK2 HNRNPC LRRC75A SRI FANCF ZNF761 EAF1 MNAT1 COPG2 WWOX TTYH1 TRIM39 XKR7 CHST6 CCNC FAM216A RCN1 NBPF15 ELOA MED28 TMEM87A CCT5
HEATR3 MAZ UMPS B4GALT4 FBXO17 FOXK2 WRN ZNF286B PDCD6 ZNF385C DENND10 ARSL CALCB AC008132.13 GFER VPS33B RUMY1 POLR1G MYG1 SMIM10L2A ORAI1 SNX10 USP3 SGO1 CENPBD2P
ESPN WDR5 ABRAXAS1 SMPDL3B ZNF876P YARS2 ZNF600 SF3A3 NCBP2 ZDHHC4 GNB5 ZNF845 NSFL1C MTA1 LSM11 SMUG1 SHLD2 XRN2 MNT ZSCAN32 HNRNPU ITFG2 SSRP1 IST1 SAE1
ISG20L2 PPFIA1 AMMECR1L GPR78 DFFB FAM86C1P FBXL19 SHISA5 BCAS4 GALNT7 RNASEH1 PSPC1 TMC7 ZNF74 RBM4B ERP29 PCGF3 C5orf34 ANKEF1 ZNF574 SYNE4 TMEM183A DPH3 APOBEC3F LL22NC03-80A10.6
BUB3 SLC25A24 ZNF28 ERCC8 ZNF701 NBPF11 VENTX MCM3AP FAM86B3P MACC1 KTI12 TUBBP5 LTA4H CENPN ZNF273 RPS15 EXOSC10 POFUT1 DNMBP SRGAP2C SET HDAC2 GUSB MRPL9 CTDP1

Transcription factor: ZNF786 (zinc finger protein 786)
